Organism: Homo sapiens
Source: DisGeNET, all sources
Class: Anatomical Abnormality

Score 0.1 to 0.3 (16):
- RERE (arginine-glutamic acid dipeptide repeats)
- COL7A1 (collagen type VII alpha 1 chain)
- COX7B (cytochrome c oxidase subunit 7B)
- GABRD (gamma-aminobutyric acid type A receptor subunit delta)
- HCCS (holocytochrome c synthase)
- ISL1 (ISL LIM homeobox 1)
- MMP1 (matrix metallopeptidase 1)
- SKI (SKI proto-oncogene)
- KCNAB2 (potassium voltage-gated channel subfamily A regulatory beta subunit 2)
- TP63 (tumor protein p63)
- CD96 (CD96 molecule)
- NDUFB11 (NADH:ubiquinone oxidoreductase subunit B11)
- FERMT1 (FERM domain containing kindlin 1)
- PRDM16 (PR/SET domain 16)
- FRAS1 (Fraser extracellular matrix complex subunit 1)
- FREM2 (FRAS1 related extracellular matrix 2)

Disease: Abnormality of the anus
UMLS: C4025329
